GATA4 (GATA binding protein 4) (part 4 of 8)
Homo sapiens, GTRD 20.06

Method: at least one ChIP-seq meta-cluster of the factor in the promoter, -1000 to +100 bp from the transcription start site

Bound genes, continued:
ENSG00000258104, ENSG00000258114, ENSG00000258173, ENSG00000258186, ENSG00000258215, ENSG00000258224, ENSG00000258230, ENSG00000258256, ENSG00000258284, ENSG00000258285, ENSG00000258288, ENSG00000258290, ENSG00000258311, ENSG00000258325, ENSG00000258373, ENSG00000258384, ENSG00000258402, ENSG00000258446, ENSG00000258457, ENSG00000258462, ENSG00000258465, ENSG00000258474, ENSG00000258529, ENSG00000258531, ENSG00000258535,
ENSG00000258539, ENSG00000258568, ENSG00000258578, ENSG00000258592, ENSG00000258620, ENSG00000258633, ENSG00000258636, ENSG00000258653, ENSG00000258655, ENSG00000258658, ENSG00000258665, ENSG00000258674, ENSG00000258689, ENSG00000258691, ENSG00000258704, ENSG00000258711, ENSG00000258728, ENSG00000258746, ENSG00000258748, ENSG00000258754, ENSG00000258773, ENSG00000258774, ENSG00000258777, ENSG00000258790, ENSG00000258810,
ENSG00000258826, ENSG00000258829, ENSG00000258881, ENSG00000258896, ENSG00000258897, ENSG00000258917, ENSG00000258924, ENSG00000258957, ENSG00000258963, ENSG00000258982, ENSG00000258993, ENSG00000258998, ENSG00000258999, ENSG00000259020, ENSG00000259053, ENSG00000259054, ENSG00000259059, ENSG00000259060, ENSG00000259066, ENSG00000259080, ENSG00000259084, ENSG00000259088, ENSG00000259132, ENSG00000259164, ENSG00000259196,
ENSG00000259205, ENSG00000259238, ENSG00000259242, ENSG00000259251, ENSG00000259269, ENSG00000259280, ENSG00000259288, ENSG00000259300, ENSG00000259315, ENSG00000259316, ENSG00000259319, ENSG00000259322, ENSG00000259347, ENSG00000259348, ENSG00000259349, ENSG00000259370, ENSG00000259374, ENSG00000259375, ENSG00000259380, ENSG00000259404, ENSG00000259405, ENSG00000259424, ENSG00000259425, ENSG00000259466, ENSG00000259467,
ENSG00000259474, ENSG00000259475, ENSG00000259477, ENSG00000259513, ENSG00000259522, ENSG00000259544, ENSG00000259557, ENSG00000259562, ENSG00000259577, ENSG00000259595, ENSG00000259602, ENSG00000259630, ENSG00000259632, ENSG00000259641, ENSG00000259652, ENSG00000259675, ENSG00000259685, ENSG00000259687, ENSG00000259717, ENSG00000259720, ENSG00000259725, ENSG00000259784, ENSG00000259786, ENSG00000259788, ENSG00000259838,
ENSG00000259843, ENSG00000259867, ENSG00000259899, ENSG00000259929, ENSG00000259943, ENSG00000259953, ENSG00000259984, ENSG00000260000, ENSG00000260018, ENSG00000260092, ENSG00000260093, ENSG00000260101, ENSG00000260103, ENSG00000260156, ENSG00000260170, ENSG00000260174, ENSG00000260213, ENSG00000260219, ENSG00000260233, ENSG00000260234, ENSG00000260239, ENSG00000260274, ENSG00000260285, ENSG00000260342, ENSG00000260350,
ENSG00000260352, ENSG00000260371, ENSG00000260404, ENSG00000260430, ENSG00000260443, ENSG00000260475, ENSG00000260493, ENSG00000260498, ENSG00000260526, ENSG00000260537, ENSG00000260608, ENSG00000260622, ENSG00000260641, ENSG00000260657, ENSG00000260669, ENSG00000260702, ENSG00000260706, ENSG00000260729, ENSG00000260735, ENSG00000260742, ENSG00000260774, ENSG00000260778, ENSG00000260795, ENSG00000260806, ENSG00000260828,
ENSG00000260837, ENSG00000260874, ENSG00000260899, ENSG00000260927, ENSG00000260971, ENSG00000261002, ENSG00000261029, ENSG00000261045, ENSG00000261067, ENSG00000261071, ENSG00000261147, ENSG00000261190, ENSG00000261202, ENSG00000261215, ENSG00000261227, ENSG00000261242, ENSG00000261333, ENSG00000261348, ENSG00000261420, ENSG00000261423, ENSG00000261437, ENSG00000261459, ENSG00000261471, ENSG00000261485, ENSG00000261487,
ENSG00000261496, ENSG00000261514, ENSG00000261522, ENSG00000261553, ENSG00000261595, ENSG00000261604, ENSG00000261617, ENSG00000261635, ENSG00000261666, ENSG00000261717, ENSG00000261725, ENSG00000261804, ENSG00000261823, ENSG00000261832, ENSG00000261863, ENSG00000261882, ENSG00000261884, ENSG00000261886, ENSG00000261965, ENSG00000262001, ENSG00000262097, ENSG00000262099, ENSG00000262302, ENSG00000262304, ENSG00000262322,
ENSG00000262408, ENSG00000262445, ENSG00000262481, ENSG00000262566, ENSG00000262583, ENSG00000262587, ENSG00000262633, ENSG00000262660, ENSG00000262708, ENSG00000262728, ENSG00000262772, ENSG00000262801, ENSG00000262810, ENSG00000262879, ENSG00000262962, ENSG00000263125, ENSG00000263212, ENSG00000263293, ENSG00000263300, ENSG00000263307, ENSG00000263311, ENSG00000263370, ENSG00000263585, ENSG00000263606, ENSG00000263620,
ENSG00000263648, ENSG00000263682, ENSG00000263684, ENSG00000263809, ENSG00000263884, ENSG00000263917, ENSG00000263934, ENSG00000263963, ENSG00000264057, ENSG00000264058, ENSG00000264070, ENSG00000264289, ENSG00000264300, ENSG00000264340, ENSG00000264345, ENSG00000264458, ENSG00000264488, ENSG00000264503, ENSG00000264538, ENSG00000264545, ENSG00000264564, ENSG00000264644, ENSG00000264659, ENSG00000264668, ENSG00000264772,
ENSG00000264876, ENSG00000264920, ENSG00000264971, ENSG00000265008, ENSG00000265061, ENSG00000265168, ENSG00000265257, ENSG00000265293, ENSG00000265313, ENSG00000265342, ENSG00000265401, ENSG00000265428, ENSG00000265690, ENSG00000265758, ENSG00000265799, ENSG00000265818, ENSG00000265982, ENSG00000266013, ENSG00000266101, ENSG00000266149, ENSG00000266155, ENSG00000266181, ENSG00000266184, ENSG00000266202, ENSG00000266256,
ENSG00000266289, ENSG00000266296, ENSG00000266304, ENSG00000266373, ENSG00000266441, ENSG00000266527, ENSG00000266673, ENSG00000266824, ENSG00000266844, ENSG00000266904, ENSG00000266906, ENSG00000266907, ENSG00000266933, ENSG00000266950, ENSG00000266959, ENSG00000266969, ENSG00000267001, ENSG00000267002, ENSG00000267022, ENSG00000267059, ENSG00000267082, ENSG00000267097, ENSG00000267140, ENSG00000267144, ENSG00000267174,
ENSG00000267179, ENSG00000267185, ENSG00000267188, ENSG00000267194, ENSG00000267199, ENSG00000267220, ENSG00000267228, ENSG00000267261, ENSG00000267264, ENSG00000267265, ENSG00000267268, ENSG00000267278, ENSG00000267280, ENSG00000267282, ENSG00000267314, ENSG00000267321, ENSG00000267322, ENSG00000267325, ENSG00000267332, ENSG00000267334, ENSG00000267340, ENSG00000267348, ENSG00000267360, ENSG00000267383, ENSG00000267385,
ENSG00000267395, ENSG00000267396, ENSG00000267402, ENSG00000267409, ENSG00000267416, ENSG00000267422, ENSG00000267446, ENSG00000267452, ENSG00000267477, ENSG00000267486, ENSG00000267492, ENSG00000267507, ENSG00000267530, ENSG00000267552, ENSG00000267561, ENSG00000267583, ENSG00000267590, ENSG00000267595, ENSG00000267598, ENSG00000267628, ENSG00000267658, ENSG00000267661, ENSG00000267699, ENSG00000267712, ENSG00000267716,
ENSG00000267733, ENSG00000267737, ENSG00000267740, ENSG00000267744, ENSG00000267750, ENSG00000267751, ENSG00000267764, ENSG00000267827, ENSG00000267852, ENSG00000267858, ENSG00000267905, ENSG00000267986, ENSG00000268015, ENSG00000268061, ENSG00000268105, ENSG00000268107, ENSG00000268133, ENSG00000268163, ENSG00000268230, ENSG00000268266, ENSG00000268364, ENSG00000268400, ENSG00000268455, ENSG00000268581, ENSG00000268620,
ENSG00000268643, ENSG00000268744, ENSG00000268750, ENSG00000268784, ENSG00000268790, ENSG00000268858, ENSG00000268869, ENSG00000268870, ENSG00000268879, ENSG00000268889, ENSG00000268975, ENSG00000269014, ENSG00000269026, ENSG00000269038, ENSG00000269054, ENSG00000269107, ENSG00000269110, ENSG00000269139, ENSG00000269145, ENSG00000269242, ENSG00000269303, ENSG00000269307, ENSG00000269388, ENSG00000269473, ENSG00000269476,
ENSG00000269514, ENSG00000269516, ENSG00000269533, ENSG00000269547, ENSG00000269580, ENSG00000269590, ENSG00000269646, ENSG00000269681, ENSG00000269749, ENSG00000269755, ENSG00000269800, ENSG00000269859, ENSG00000269921, ENSG00000269961, ENSG00000269966, ENSG00000269968, ENSG00000269998, ENSG00000270024, ENSG00000270069, ENSG00000270149, ENSG00000270166, ENSG00000270228, ENSG00000270252, ENSG00000270255, ENSG00000270299,
ENSG00000270316, ENSG00000270330, ENSG00000270332, ENSG00000270347, ENSG00000270412, ENSG00000270419, ENSG00000270422, ENSG00000270458, ENSG00000270492, ENSG00000270500, ENSG00000270504, ENSG00000270507, ENSG00000270516, ENSG00000270562, ENSG00000270578, ENSG00000270587, ENSG00000270591, ENSG00000270604, ENSG00000270607, ENSG00000270655, ENSG00000270670, ENSG00000270673, ENSG00000270702, ENSG00000270705, ENSG00000270708,
ENSG00000270714, ENSG00000270729, ENSG00000270761, ENSG00000270775, ENSG00000270797, ENSG00000270798, ENSG00000270808, ENSG00000270811, ENSG00000270839, ENSG00000270859, ENSG00000270868, ENSG00000270872, ENSG00000270876, ENSG00000270896, ENSG00000270954, ENSG00000270969, ENSG00000270980, ENSG00000270982, ENSG00000270993, ENSG00000270997, ENSG00000271002, ENSG00000271040, ENSG00000271100, ENSG00000271119, ENSG00000271190,
ENSG00000271269, ENSG00000271322, ENSG00000271335, ENSG00000271343, ENSG00000271361, ENSG00000271380, ENSG00000271414, ENSG00000271421, ENSG00000271443, ENSG00000271457, ENSG00000271490, ENSG00000271500, ENSG00000271511, ENSG00000271536, ENSG00000271538, ENSG00000271543, ENSG00000271558, ENSG00000271560, ENSG00000271576, ENSG00000271578, ENSG00000271621, ENSG00000271629, ENSG00000271680, ENSG00000271714, ENSG00000271727,
ENSG00000271741, ENSG00000271758, ENSG00000271784, ENSG00000271849, ENSG00000271853, ENSG00000271855, ENSG00000271888, ENSG00000271918, ENSG00000271938, ENSG00000271949, ENSG00000271980, ENSG00000271991, ENSG00000272006, ENSG00000272081, ENSG00000272086, ENSG00000272104, ENSG00000272139, ENSG00000272145, ENSG00000272146, ENSG00000272162, ENSG00000272172, ENSG00000272180, ENSG00000272192, ENSG00000272195, ENSG00000272205,
ENSG00000272237, ENSG00000272273, ENSG00000272274, ENSG00000272277, ENSG00000272297, ENSG00000272298, ENSG00000272384, ENSG00000272410, ENSG00000272438, ENSG00000272459, ENSG00000272502, ENSG00000272508, ENSG00000272523, ENSG00000272524, ENSG00000272525, ENSG00000272556, ENSG00000272562, ENSG00000272617, ENSG00000272645, ENSG00000272657, ENSG00000272662, ENSG00000272663, ENSG00000272677, ENSG00000272679, ENSG00000272693,
ENSG00000272721, ENSG00000272734, ENSG00000272741, ENSG00000272752, ENSG00000272762, ENSG00000272822, ENSG00000272869, ENSG00000272888, ENSG00000272894, ENSG00000272916, ENSG00000272921, ENSG00000272931, ENSG00000272933, ENSG00000272967, ENSG00000272969, ENSG00000272980, ENSG00000272994, ENSG00000273004, ENSG00000273007, ENSG00000273015, ENSG00000273025, ENSG00000273030, ENSG00000273062, ENSG00000273066, ENSG00000273106,
ENSG00000273154, ENSG00000273155, ENSG00000273167, ENSG00000273171, ENSG00000273179, ENSG00000273184, ENSG00000273189, ENSG00000273217, ENSG00000273249, ENSG00000273257, ENSG00000273259, ENSG00000273265, ENSG00000273269, ENSG00000273270, ENSG00000273272, ENSG00000273297, ENSG00000273299, ENSG00000273340, ENSG00000273345, ENSG00000273432, ENSG00000273444, ENSG00000273536, ENSG00000273537, ENSG00000273541, ENSG00000273596,
ENSG00000273654, ENSG00000273674, ENSG00000273712, ENSG00000273724, ENSG00000273734, ENSG00000273736, ENSG00000273763, ENSG00000273784, ENSG00000273806, ENSG00000273851, ENSG00000273870, ENSG00000273998, ENSG00000274055, ENSG00000274064, ENSG00000274086, ENSG00000274173, ENSG00000274197, ENSG00000274259, ENSG00000274310, ENSG00000274322, ENSG00000274396, ENSG00000274430, ENSG00000274500, ENSG00000274547, ENSG00000274594,
ENSG00000274605, ENSG00000274637, ENSG00000274647, ENSG00000274732, ENSG00000274760, ENSG00000274775, ENSG00000274823, ENSG00000274864, ENSG00000274874, ENSG00000274922, ENSG00000274934, ENSG00000275011, ENSG00000275029, ENSG00000275033, ENSG00000275103, ENSG00000275198, ENSG00000275294, ENSG00000275386, ENSG00000275400, ENSG00000275448, ENSG00000275461, ENSG00000275515, ENSG00000275589, ENSG00000275592, ENSG00000275646,
ENSG00000275673, ENSG00000275674, ENSG00000275688, ENSG00000275693, ENSG00000275801, ENSG00000275839, ENSG00000275905, ENSG00000275971, ENSG00000276019, ENSG00000276055, ENSG00000276057, ENSG00000276058, ENSG00000276074, ENSG00000276089, ENSG00000276107, ENSG00000276116, ENSG00000276156, ENSG00000276302, ENSG00000276398, ENSG00000276418, ENSG00000276490, ENSG00000276563, ENSG00000276609, ENSG00000276664, ENSG00000276678,
ENSG00000276680, ENSG00000276685, ENSG00000276718, ENSG00000276784, ENSG00000276828, ENSG00000276991, ENSG00000277035, ENSG00000277072, ENSG00000277108, ENSG00000277142, ENSG00000277269, ENSG00000277288, ENSG00000277290, ENSG00000277427, ENSG00000277444, ENSG00000277447, ENSG00000277460, ENSG00000277465, ENSG00000277511, ENSG00000277524, ENSG00000277568, ENSG00000277583, ENSG00000277599, ENSG00000277602, ENSG00000277694,
ENSG00000277732, ENSG00000277746, ENSG00000277782, ENSG00000277907, ENSG00000277922, ENSG00000277966, ENSG00000277981, ENSG00000277994, ENSG00000278013, ENSG00000278026, ENSG00000278050, ENSG00000278072, ENSG00000278144, ENSG00000278200, ENSG00000278206, ENSG00000278217, ENSG00000278234, ENSG00000278275, ENSG00000278292, ENSG00000278324, ENSG00000278388, ENSG00000278413, ENSG00000278448, ENSG00000278592, ENSG00000278684,
ENSG00000278708, ENSG00000278802, ENSG00000278901, ENSG00000278908, ENSG00000278914, ENSG00000278918, ENSG00000278922, ENSG00000278934, ENSG00000278952, ENSG00000278962, ENSG00000278963, ENSG00000278964, ENSG00000278965, ENSG00000278966, ENSG00000278969, ENSG00000278977, ENSG00000278997, ENSG00000278999, ENSG00000279011, ENSG00000279015, ENSG00000279016, ENSG00000279019, ENSG00000279030, ENSG00000279034, ENSG00000279045,
ENSG00000279048, ENSG00000279049, ENSG00000279056, ENSG00000279063, ENSG00000279076, ENSG00000279083, ENSG00000279084, ENSG00000279086, ENSG00000279095, ENSG00000279114, ENSG00000279126, ENSG00000279137, ENSG00000279140, ENSG00000279160, ENSG00000279161, ENSG00000279164, ENSG00000279173, ENSG00000279174, ENSG00000279198, ENSG00000279199, ENSG00000279205, ENSG00000279221, ENSG00000279227, ENSG00000279235, ENSG00000279237,
ENSG00000279251, ENSG00000279253, ENSG00000279257, ENSG00000279259, ENSG00000279264, ENSG00000279275, ENSG00000279283, ENSG00000279288, ENSG00000279289, ENSG00000279304, ENSG00000279306, ENSG00000279320, ENSG00000279322, ENSG00000279329, ENSG00000279337, ENSG00000279340, ENSG00000279343, ENSG00000279362, ENSG00000279363, ENSG00000279369, ENSG00000279378, ENSG00000279386, ENSG00000279401, ENSG00000279407, ENSG00000279409,
ENSG00000279415, ENSG00000279422, ENSG00000279430, ENSG00000279444, ENSG00000279446, ENSG00000279454, ENSG00000279472, ENSG00000279482, ENSG00000279489, ENSG00000279490, ENSG00000279491, ENSG00000279504, ENSG00000279513, ENSG00000279524, ENSG00000279539, ENSG00000279554, ENSG00000279565, ENSG00000279576, ENSG00000279584, ENSG00000279590, ENSG00000279598, ENSG00000279602, ENSG00000279605, ENSG00000279613, ENSG00000279628,
ENSG00000279631, ENSG00000279648, ENSG00000279653, ENSG00000279665, ENSG00000279673, ENSG00000279684, ENSG00000279689, ENSG00000279692, ENSG00000279698, ENSG00000279699, ENSG00000279703, ENSG00000279725, ENSG00000279744, ENSG00000279747, ENSG00000279752, ENSG00000279753, ENSG00000279757, ENSG00000279764, ENSG00000279774, ENSG00000279777, ENSG00000279778, ENSG00000279786, ENSG00000279796, ENSG00000279799, ENSG00000279809,
ENSG00000279816, ENSG00000279840, ENSG00000279845, ENSG00000279859, ENSG00000279865, ENSG00000279878, ENSG00000279879, ENSG00000279881, ENSG00000279886, ENSG00000279892, ENSG00000279900, ENSG00000279901, ENSG00000279925, ENSG00000279931, ENSG00000279970, ENSG00000279977, ENSG00000279985, ENSG00000279988, ENSG00000280003, ENSG00000280010, ENSG00000280035, ENSG00000280037, ENSG00000280040, ENSG00000280046, ENSG00000280047,
ENSG00000280048, ENSG00000280050, ENSG00000280054, ENSG00000280057, ENSG00000280059, ENSG00000280073, ENSG00000280083, ENSG00000280129, ENSG00000280139, ENSG00000280140, ENSG00000280151, ENSG00000280154, ENSG00000280155, ENSG00000280161, ENSG00000280163, ENSG00000280166, ENSG00000280177, ENSG00000280183, ENSG00000280184, ENSG00000280186, ENSG00000280187, ENSG00000280223, ENSG00000280229, ENSG00000280232, ENSG00000280233,
ENSG00000280247, ENSG00000280264, ENSG00000280265, ENSG00000280270, ENSG00000280277, ENSG00000280303, ENSG00000280304, ENSG00000280308, ENSG00000280326, ENSG00000280331, ENSG00000280347, ENSG00000280353, ENSG00000280357, ENSG00000280362, ENSG00000280364, ENSG00000280365, ENSG00000280367, ENSG00000280376, ENSG00000280379, ENSG00000280388, ENSG00000280396, ENSG00000280400, ENSG00000280403, ENSG00000280406, ENSG00000280417,
ENSG00000280426, ENSG00000280432, ENSG00000280440, ENSG00000280453, ENSG00000280530, ENSG00000280571, ENSG00000280607, ENSG00000280671, ENSG00000280717, ENSG00000280893, ENSG00000280916, ENSG00000280959, ENSG00000280987, ENSG00000281010, ENSG00000281039, ENSG00000281079, ENSG00000281126, ENSG00000281162, ENSG00000281192, ENSG00000281311, ENSG00000281446, ENSG00000281501, ENSG00000281527, ENSG00000281620, ENSG00000281641,
ENSG00000281657, ENSG00000281676, ENSG00000281808, ENSG00000281938, ENSG00000282024, ENSG00000282278, ENSG00000282413, ENSG00000282432, ENSG00000282527, ENSG00000282682, ENSG00000282804, ENSG00000282827, ENSG00000282836, ENSG00000282978, ENSG00000282988, ENSG00000282996, ENSG00000283142, ENSG00000283155, ENSG00000283156, ENSG00000283179, ENSG00000283189, ENSG00000283201, ENSG00000283202, ENSG00000283208, ENSG00000283219,
ENSG00000283228, ENSG00000283234, ENSG00000283245, ENSG00000283253, ENSG00000283263, ENSG00000283299, ENSG00000283321, ENSG00000283332, ENSG00000283339, ENSG00000283352, ENSG00000283376, ENSG00000283390, ENSG00000283411, ENSG00000283422, ENSG00000283460, ENSG00000283472, ENSG00000283483, ENSG00000283491, ENSG00000283533, ENSG00000283549, ENSG00000283563, ENSG00000283580, ENSG00000283586, ENSG00000283590, ENSG00000283619,
ENSG00000283623, ENSG00000283627, ENSG00000283635, ENSG00000283657, ENSG00000283663, ENTPD1, ENTPD1-AS1, ENTPD2, ENTPD3-AS1, ENTPD4, ENTPD5, ENTPD6, ENTPD7, ENTR1, ENTREP1, ENTREP2, ENTREP3, ENY2, EOGT, EOLA1, EOLA1-DT, EOLA2, EOLA2-DT, EOMES, EP300,
EP300-AS1, EP400, EP400P1, EPAS1, EPB41, EPB41L1, EPB41L2, EPB41L3, EPB41L4A, EPB41L4B, EPB41L5, EPB42, EPC1, EPC1-AS1, EPC2, EPCAM, EPCIP-AS1, EPDR1, EPG5, EPHA1, EPHA2, EPHA3, EPHA4, EPHA5, EPHA5-AS1,
EPHA6, EPHA7, EPHB1, EPHB3, EPHB4, EPHB6, EPHX1, EPHX2, EPM2A, EPM2A-DT, EPM2AIP1, EPN1, EPN2, EPN2-AS1, EPN3, EPOP, EPOR, EPRS1, EPS15, EPS15-AS1, EPS15L1, EPS8, EPS8L1, EPS8L3, EPSTI1,
EQTN, ERAL1, ERAP1, ERAP2, ERBB2, ERBB3, ERBB4, ERBIN, ERC1, ERC2, ERCC1, ERCC2, ERCC3, ERCC4, ERCC5, ERCC6, ERCC6L, ERCC6L2, ERCC6L2-AS1, ERCC8, ERF, ERG, ERG28, ERGIC1, ERGIC2,
ERGIC3, ERH, ERI1, ERI2, ERI3, ERICH1, ERICH6, ERICH6-AS1, ERLEC1, ERLIN1, ERLIN2, ERLN, ERMAP, ERMARD, ERMN, ERMP1, ERN1, ERO1A, ERO1B, ERP27, ERP29, ERP44, ERRFI1, ERV3-1, ERVE-5,
ERVFRD-1, ERVH48-1, ERVK3-1, ERVMER34-1, ESCO1, ESCO2, ESD, ESF1, ESPN, ESPNL, ESR1, ESR2, ESRP1, ESRP2, ESRRA, ESRRB, ESRRG, ESS2, ESYT1, ESYT2, ESYT3, ETAA1, ETDC, ETF1, ETFA,
ETFBKMT, ETFDH, ETFRF1, ETHE1, ETNK1, ETNK1-DT, ETNK2, ETNPPL, ETS1, ETS2, ETV1, ETV2, ETV3, ETV4, ETV5, ETV6, EVA1A, EVA1A-AS, EVA1B, EVA1C, EVC, EVC2, EVI2A, EVI2B, EVI5,
EVI5L, EVL, EVPL, EVPLL, EVX1-AS, EWSAT1, EWSR1, EXD1, EXD2, EXD3, EXO1, EXO5, EXOC1, EXOC2, EXOC3L1, EXOC3L4, EXOC4, EXOC5, EXOC6, EXOC6B, EXOC7, EXOG, EXOSC1, EXOSC10, EXOSC2,
EXOSC3, EXOSC4, EXOSC5, EXOSC6, EXOSC7, EXOSC8, EXOSC8P1, EXOSC9, EXPH5, EXT1, EXT2, EXTL2, EXTL3, EXTL3-AS1, EYA1, EYA3, EYA4, EYS, EZH1, EZH2, EZR, EZR-AS1, F10, F11R, F2,
F2RL1, F2RL2, F2RL3, F5, F7, F8, FAABTP, FAAH, FAAH2, FAAP100, FAAP20, FAAP24, FABP1, FABP3, FABP5, FABP5P3, FABP5P5, FADD, FADS1, FADS2, FADS3, FAF1, FAF2, FAH, FAHD1,
FAHD2A, FAIM, FALEC, FAM107B, FAM110A, FAM110B, FAM110C, FAM111A, FAM111A-DT, FAM111B, FAM114A1, FAM114A2, FAM117A, FAM117B, FAM120A, FAM120AOS, FAM120B, FAM120C, FAM124B, FAM131A, FAM131B-AS2, FAM131C, FAM133B, FAM133EP, FAM133GP,
FAM135A, FAM135B, FAM13A, FAM13B, FAM13C, FAM149A, FAM149B1, FAM149DP, FAM151A, FAM151B, FAM151B-DT, FAM161A, FAM161B, FAM162A, FAM163A, FAM167A, FAM167A-AS1, FAM168B, FAM171A2, FAM174B, FAM174C, FAM177B, FAM184A, FAM184B, FAM185A,
FAM186A, FAM187A, FAM193B, FAM199X, FAM204A, FAM20B, FAM20C, FAM215A, FAM216A, FAM216B, FAM217B, FAM219A, FAM219B, FAM21EP, FAM220A, FAM221A, FAM221B, FAM222A, FAM222A-AS1, FAM222B, FAM227A, FAM227B, FAM228B, FAM229B, FAM234A,
FAM234B, FAM237A, FAM239A, FAM241B, FAM24B, FAM32A, FAM3A, FAM3B, FAM3C, FAM43A, FAM47E, FAM47E-STBD1, FAM53B, FAM76A, FAM76B, FAM81A, FAM81B, FAM86B1, FAM86B2, FAM86B3P, FAM86C1P, FAM86DP, FAM86FP, FAM86HP, FAM86KP,
FAM8A1, FAM91A1, FAM9B, FAN1, FANCA, FANCB, FANCD2, FANCD2OS, FANCE, FANCG, FANCI, FANCL, FANCM, FANK1, FAR1, FAR2, FAR2-AS1, FARP1, FARP2, FARS2, FARS2-AS1, FARS2-AS2, FARSA, FARSB, FASN,
FASTK, FASTKD1, FASTKD2, FASTKD3, FASTKD4, FASTKD5, FAT1, FAT4, FAU, FAUP4, FAXC, FAXDC2, FBF1, FBH1, FBL, FBLIM1, FBLL1, FBLN1, FBLN2, FBLN7, FBN1, FBN2, FBRS, FBRSL1, FBXL12,
FBXL13, FBXL14, FBXL15, FBXL16, FBXL17, FBXL18, FBXL19, FBXL2, FBXL20, FBXL3, FBXL4, FBXL5, FBXL6, FBXL7, FBXL8, FBXL9P, FBXO10, FBXO11, FBXO15, FBXO16, FBXO17, FBXO21, FBXO22, FBXO24, FBXO25,
FBXO27, FBXO28, FBXO30, FBXO31, FBXO32, FBXO33, FBXO34, FBXO34-AS1, FBXO36, FBXO38, FBXO40, FBXO41, FBXO42, FBXO43, FBXO45, FBXO46, FBXO48, FBXO5, FBXO7, FBXO8, FBXO9, FBXW10B, FBXW11, FBXW2, FBXW5,
FBXW7, FBXW8, FBXW9, FCF1, FCF1P10, FCF1P3, FCGR2A, FCGRT, FCHO1, FCHO2, FCHSD2, FCRL3-AS1, FCRL5, FCRL6, FCRLA, FCRLB, FCSK, FDFT1, FDPS, FDPSP9, FDX1, FDX2, FDXACB1, FDXR, FECH,
FEM1A, FEM1B, FEM1C, FEN1, FENDRR, FER, FER1L4, FER1L6-AS1, FERD3L, FERMT1, FERMT2, FERMT3, FERRY3, FEZ2, FEZF1, FEZF1-AS1, FFAR2, FGA, FGB, FGD3, FGD4, FGD5-AS1, FGD6, FGF1, FGF14,
FGF14-AS2, FGF14-IT1, FGF19, FGF2, FGF20, FGF3, FGF5, FGF7, FGF8, FGF9, FGFBP3, FGFR1, FGFR1OP2, FGFR2, FGFR3, FGFR3P4, FGFR3P6, FGFR4, FGG, FGGY, FGL1, FH, FHAD1, FHAD1-AS1, FHDC1,
FHIP1A, FHIP1B, FHIP2A, FHIP2B, FHIT, FHL1, FHL1P1, FHL2, FHL3, FHOD1, FIBCD1, FIBP, FICD, FIG4, FIGN, FIGNL1, FILIP1, FILIP1L, FIP1L1, FIRRM, FIS1, FITM1, FITM2, FIZ1, FJX1,
FKBP10, FKBP11, FKBP14, FKBP15, FKBP1A, FKBP2, FKBP3, FKBP4, FKBP5, FKBP8, FKBP9, FKBP9P1, FKBPL, FKTN, FKTN-AS1, FLACC1, FLAD1, FLCN, FLG, FLG-AS1, FLG2, FLI1, FLII, FLJ13224, FLJ20712,
FLJ30679, FLJ33534, FLJ38576, FLJ46284, FLNA, FLNB, FLNB-AS1, FLNC, FLNC-AS1, FLOT1, FLOT2, FLRT2, FLRT2-AS1, FLRT3, FLT1, FLT3, FLT3LG, FLVCR1, FLVCR1-DT, FLVCR2, FLVCR2-AS1, FLYWCH1, FLYWCH2, FMC1, FMC1-LUC7L2,
FMN1, FMN2, FMNL2, FMNL3, FMO1, FMO4, FMO5, FMO9P, FMR1, FMR1-AS1, FN1, FN3K, FNBP1, FNBP1L, FNBP4, FNDC1, FNDC3A, FNDC3B, FNDC4, FNDC5, FNIP1, FNIP2, FNTA, FNTB, FO704657.1,
FOCAD, FOCAD-AS1, FOLR1, FOLR1-AS1, FOS, FOSB, FOSL1, FOSL2, FOXA1, FOXA2, FOXA3, FOXB1, FOXD1, FOXD3, FOXD3-AS1, FOXF2, FOXG1, FOXI3, FOXJ1, FOXJ2, FOXJ3, FOXK1, FOXK2, FOXL1, FOXM1,
FOXN2, FOXN3, FOXN3-AS1, FOXN3-AS2, FOXO1, FOXO3, FOXO4, FOXP1, FOXP2, FOXP4, FOXP4-AS1, FOXQ1, FOXRED1, FOXRED2, FPGS, FPGT, FPGT-TNNI3K, FPR1, FPR3, FRA10AC1, FRAS1, FRAT1, FRAT2, FREM1, FREM2,
FRG1, FRG1-DT, FRG1BP, FRG1CP, FRG1HP, FRK, FRMD3, FRMD4A, FRMD4B, FRMD5, FRMD6, FRMD8, FRMPD1, FRMPD2, FRRS1, FRS2, FRS3, FRY, FRYL, FSAF1, FSBP, FSCB, FSCN1, FSD1L, FSHR,
FSIP1, FST, FSTL3, FSTL5, FTCD, FTCDNL1, FTH1, FTL, FTO, FTSJ1, FTSJ3, FTX, FUBP1, FUCA2, FUNDC2, FURIN, FUS, FUT1, FUT2, FUT4, FUT5, FUT8, FUZ, FXN, FXR1,
FXR2, FXYD3, FXYD5, FXYD6, FYB1, FYCO1, FYN, FYRD1, FYTTD1, FZD1, FZD2, FZD4, FZD4-DT, FZD5, FZD6, FZD8, FZD9, FZR1, G0S2, G2E3, G3BP1, G3BP1P1, G3BP2, G6PC3, G6PD,
GAB1, GAB2, GAB3, GABARAP, GABARAPL1, GABARAPL2, GABBR1, GABBR2, GABPA, GABPB1, GABPB2, GABRA2, GABRA6, GABRB3, GABRE, GABRP, GACAT2, GACAT3, GAD1, GAD2, GADD45A, GADD45B, GADD45G, GADD45GIP1, GAK,
GAL, GAL3ST1, GAL3ST3, GAL3ST4, GALC, GALE, GALK2, GALM, GALNT1, GALNT10, GALNT12, GALNT13, GALNT14, GALNT16, GALNT18, GALNT2, GALNT3, GALNT6, GALNT7, GALNT7-DT, GALNT8, GALNT9, GALNTL5, GALNTL6, GALT,
GAMT, GAN, GANAB, GANC, GAP43, GAPDH, GAPDHP74, GAPT, GAPVD1, GAR1, GAR1-DT, GAREM1, GARIN1B, GARIN5A, GARIN6, GARNL3, GARRE1, GARS1, GART, GAS1, GAS1RR, GAS2, GAS2L1, GAS2L3, GAS5,
GAS7, GASK1B, GASK1B-AS1, GATA1, GATA2, GATA3, GATA4, GATA6, GATA6-AS1, GATAD2A, GATAD2B, GATB, GATC, GATD1, GATD1-DT, GATM, GAU1, GBA1, GBA1LP, GBA2, GBA3, GBE1, GBF1, GBP2, GBP5,
GBP7, GBX2, GC, GCA, GCAT, GCAWKR, GCC1, GCC2, GCC2-AS1, GCDH, GCFC2, GCH1, GCHFR, GCK, GCKR, GCLC, GCLM, GCN1, GCNT1, GCNT2, GCNT2P1, GCNT3, GCOM1, GCSH, GDA,
GDAP1, GDAP2, GDE1, GDF11, GDF15, GDF2, GDF3, GDF5, GDF9, GDI1, GDI2, GDNF, GDPD3, GDPD4, GDPGP1, GEM, GEMIN2, GEMIN4, GEMIN5, GEMIN6, GEMIN7, GEMIN8, GEN1, GET1, GET3,
GET4, GFAP, GFER, GFI1B, GFM1, GFM2, GFOD1, GFOD2, GFOD3P, GFPT1, GFPT2, GFRA2, GFRA3, GFUS, GGA1, GGA2, GGA3, GGACT, GGCT, GGCTP1, GGCX, GGH, GGN, GGNBP2, GGPS1
